Organism: Homo sapiens
Source: Enrichr library PFOCR Pathways 2023
Set type: genes read from a pathway figure of a published paper
Resource: https://pfocr.wikipathways.org/

Genes (9):
C5, C3, TCN1, MASP1, SET, C9, C6, MET, RAN

Gene set: PMC4611218 F3
Study: PMC4611218
